# AKIRIN1

Organism: Homo sapiens
Source: miEAA, miRTarBase mature

microRNAs (76):
- hsa-miR-4722-3p
- hsa-miR-4255
- hsa-miR-26b-5p
- hsa-miR-224-5p
- hsa-miR-4535
- hsa-miR-7-2-3p
- hsa-miR-1207-3p
- hsa-miR-6747-3p
- hsa-miR-216a-3p
- hsa-miR-150-5p
- hsa-miR-6882-5p
- hsa-miR-6778-3p
- hsa-miR-548ai
- hsa-miR-619-5p
- hsa-miR-3662
- hsa-miR-30d-5p
- hsa-miR-4465
- hsa-miR-4273
- hsa-miR-30c-5p
- hsa-miR-30e-5p
- hsa-miR-6809-5p
- hsa-miR-548ag
- hsa-miR-659-5p
- hsa-miR-3681-3p
- hsa-miR-27b-3p
- hsa-miR-4518
- hsa-miR-605-3p
- hsa-miR-27a-3p
- hsa-miR-7156-5p
- hsa-miR-4694-3p
- hsa-miR-1266-5p
- hsa-miR-147a
- hsa-miR-6861-3p
- hsa-miR-339-3p
- hsa-miR-513a-5p
- hsa-miR-7854-3p
- hsa-miR-2117
- hsa-miR-30b-5p
- hsa-miR-1976
- hsa-miR-331-3p
- hsa-miR-1297
- hsa-miR-570-5p
- hsa-miR-6814-5p
- hsa-miR-128-3p
- hsa-miR-3664-3p
- hsa-miR-1257
- hsa-miR-8062
- hsa-miR-492
- hsa-miR-4279
- hsa-miR-6823-5p
- hsa-miR-3140-5p
- hsa-miR-144-3p
- hsa-miR-298
- hsa-miR-6506-5p
- hsa-miR-6134
- hsa-miR-545-5p
- hsa-miR-6825-3p
- hsa-miR-6727-3p
- hsa-miR-3613-3p
- hsa-miR-595
- hsa-miR-6793-3p
- hsa-miR-6513-3p
- hsa-miR-30a-5p
- hsa-miR-548ba
- hsa-miR-3658
- hsa-miR-4477a
- hsa-miR-568
- hsa-miR-26a-5p
- hsa-miR-5089-5p
- hsa-miR-1306-5p
- hsa-miR-3158-5p
- hsa-miR-16-1-3p
- hsa-miR-6818-5p
- hsa-miR-646
- hsa-miR-7-1-3p
- hsa-miR-3910
